RNA strand annealing activity
Rattus norvegicus, Gene Ontology annotations

An activity that facilitates the formation of a complementary double-stranded RNA molecule.

Identifier: GO:0033592
Parent terms: is a single-stranded RNA binding; is a catalytic activity, acting on RNA; is a annealing activity
Aspect: molecular function
Evidence codes: IDA direct assay; ISO sequence orthology; ISS sequence or structural similarity

Genes annotated directly (4):
- Fxr1 (FMR1 autosomal homolog 1): enables, ISS; ISO
- Ddx3x (DEAD-box helicase 3, X-linked): enables, ISO
- Hnrnpa1 (heterogeneous nuclear ribonucleoprotein A1): enables, IDA PMID:1703006
- Fmr1 (fragile X messenger ribonucleoprotein 1): enables, ISS; ISO
